Organism: Homo sapiens
Source: miEAA, miRPathDB GO Biological process mature

microRNAs (62):
hsa-miR-106b-5p hsa-miR-93-5p hsa-miR-103a-3p hsa-miR-133b hsa-miR-15a-5p hsa-miR-595 hsa-miR-16-5p hsa-miR-27a-3p hsa-miR-615-3p hsa-miR-107 hsa-miR-106a-5p hsa-miR-892b hsa-miR-451a hsa-miR-125b-5p hsa-miR-135a-5p hsa-miR-4761-3p hsa-miR-15b-5p hsa-miR-126-3p hsa-miR-625-3p hsa-miR-34c-5p hsa-miR-125a-5p hsa-miR-199a-3p hsa-miR-20b-5p hsa-miR-221-3p hsa-miR-130a-3p
hsa-miR-17-3p hsa-miR-155-5p hsa-miR-195-5p hsa-miR-223-3p hsa-miR-130b-3p hsa-miR-200c-3p hsa-miR-494-3p hsa-miR-148a-3p hsa-miR-181a-5p hsa-miR-128-3p hsa-miR-744-5p hsa-miR-331-3p hsa-miR-20a-5p hsa-miR-153-3p hsa-miR-203a-3p hsa-miR-19a-3p hsa-miR-33a-5p hsa-miR-503-5p hsa-miR-19b-3p hsa-miR-449a hsa-miR-424-5p hsa-miR-497-5p hsa-miR-877-5p hsa-miR-18a-5p hsa-miR-96-5p
hsa-miR-138-5p hsa-miR-17-5p hsa-miR-656-3p hsa-miR-101-3p hsa-miR-3177-3p hsa-miR-22-3p hsa-miR-9-5p hsa-miR-200b-3p hsa-miR-519d-3p hsa-miR-34a-5p hsa-miR-182-5p hsa-miR-199a-5p

microRNA set: autophagy
